# PIP2(20:3(8Z,11Z,14Z)/16:0)

Organism: Homo sapiens
Source: Harmonizome dataset HMDB Metabolites of Enzymes
Set type: metabolite
Association: protein-metabolite associations by manual literature curation
Measurement: association by literature curation

Genes (80):
PLA1A PIGM ATP10B PIGQ PLCH1 PLCXD1 PREX1 PIP4P2 ATP11C PIGG PLCH2 PLCB3 PTDSS1 PLSCR4 PIGX ATP8A1 PIGS ATP11B CAVIN2 ACAP1 PLCXD2 INPPL1 PLSCR5 PTDSS2 ATP10D
PLCE1 PIGV PIGT ATP9A PLCXD3 PIK3CB PISD PIGY PITPNM2 PLTP PIGB PLCD3 PITPNB PIK3CA INPP5D PIGF ATP8A2 PIGZ ATP11A PLCZ1 PLSCR1 PIGN PITPNA PIGC PIK3CD
PIK3CG ATP10A PTEN ATP8B2 PITPNC1 PIGA PLCB2 PLSCR2 PIP4P1 PIGU PLCG2 PIK3C3 PLEKHA8 PITPNM3 PIGW PLCG1 ATP8B1 PLCB1 PLCD1 ASAP1 ATP8B4 PLCD4 PITPNM1 PLCB4 TPTE2
PLSCR3 ATP8B3 PIGO PIGL PIGH

Link: http://www.hmdb.ca/metabolites/HMDB10127
